Organism: Candidozyma auris
Source: Gene Ontology annotations
Aspect: biological process
Evidence codes: IEA electronic annotation

Genes annotated directly (1):
- B9J08_001432: acts upstream of or within, IEA

Further genes annotated to more specific terms (1):
B9J08_000492

GO term: formin-nucleated actin cable organization
A process that results in the assembly, arrangement of constituent parts, or disassembly of a formin-nucleated actin cable.
Identifier: GO:0110009
Parent terms: is a actin filament bundle organization
Child terms with annotated genes: formin-nucleated actin cable assembly (1)
